Factor: INTS13 (integrator complex subunit 13) (part 2 of 5)
Species: Homo sapiens
Database: GTRD 20.06
Method: at least one ChIP-seq meta-cluster of the factor in the promoter, -1000 to +100 bp from the transcription start site

Bound genes, continued:
CWC25, CWC27, CWF19L1, CWF19L2, CXADR, CXCL2, CXCL3, CXCL8, CXCR3, CXCR4, CXorf38, CXorf58, CXXC1, CXXC4, CXXC4-AS1, CXXC5, CYB561, CYB561A3, CYB561D1, CYB561D2, CYB5A, CYB5B, CYB5D1, CYB5D2, CYB5R1,
CYB5R2, CYB5R3, CYB5R4, CYB5R5, CYBA, CYBB, CYBC1, CYBRD1, CYC1, CYCS, CYFIP2, CYGB, CYLD, CYP17A1, CYP1B1, CYP1B1-AS1, CYP20A1, CYP24A1, CYP2B7P, CYP2E1, CYP2R1, CYP2T1P, CYP2U1, CYP46A1, CYP4F36P,
CYP4V2, CYP51A1, CYP51A1-AS1, CYREN, CYRIB, CYSRT1, CYSTM1, CYTH1, CYTH2, CYTH3, CYTH4, CYTIP, CZIB, CZIB-DT, D2HGDH, DAAM1, DAB1, DAB2, DAB2IP, DACH1, DACT3, DACT3-AS1, DAD1, DAG1, DAGLA,
DAGLB, DALRD3, DANCR, DANT2, DAP, DAP-DT, DAP3, DAPK3, DAPP1, DARS1-AS1, DARS2, DAXX, DAZAP1, DAZAP2, DBF4, DBF4B, DBI, DBIL5P, DBN1, DBNDD1, DBNDD2, DBNL, DBP, DBR1, DBT,
DCAF1, DCAF11, DCAF12, DCAF13, DCAF15, DCAF16, DCAF17, DCAF4, DCAF5, DCAF6, DCAF7, DCAF8, DCAF8-DT, DCAKD, DCBLD1, DCBLD2, DCDC1, DCK, DCLK2, DCLRE1A, DCLRE1B, DCLRE1C, DCP1A, DCP1B, DCP2,
DCPH1, DCSTAMP, DCTD, DCTN1, DCTN2, DCTN3, DCTN4, DCTN5, DCTN6, DCTN6-DT, DCTPP1, DCUN1D1, DCUN1D2, DCUN1D3, DCUN1D4, DCUN1D5, DCXR, DCXR-DT, DDA1, DDAH1, DDAH2, DDB1, DDB2, DDHD1, DDHD1-DT,
DDHD2, DDI2, DDIAS, DDIT3, DDIT4, DDN, DDOST, DDR1, DDRGK1, DDX1, DDX10, DDX11, DDX11-AS1, DDX11L10, DDX11L17, DDX11L5, DDX17, DDX18, DDX19A, DDX19A-DT, DDX19B, DDX20, DDX21, DDX23, DDX24,
DDX25, DDX27, DDX28, DDX31, DDX39A, DDX39B, DDX39B-AS1, DDX3X, DDX41, DDX42, DDX46, DDX47, DDX49, DDX5, DDX50, DDX51, DDX52, DDX54, DDX55, DDX56, DDX59, DDX59-AS1, DDX6, DDX60, DDX60L,
DEAF1, DECR1, DECR2, DEDD, DEDD2, DEF6, DEF8, DEGS1, DEK, DELE1, DEMA1, DENND10, DENND11, DENND1A, DENND1B, DENND1C, DENND2B, DENND2C, DENND2D, DENND3, DENND3-AS1, DENND4A, DENND4B, DENND4C, DENND5A,
DENND5B, DENND5B-AS1, DENND6A, DENND6A-DT, DENND6B, DENR, DEPDC1, DEPDC1-AS1, DEPDC1B, DEPDC4, DEPDC5, DEPDC7, DEPP1, DEPTOR, DERA, DERL1, DERL2, DERL3, DESI1, DESI2, DET1, DEXI, DFFA, DFFB, DGAT1,
DGAT2, DGAT2-DT, DGCR2, DGCR6L, DGCR8, DGKA, DGKD, DGKE, DGKG, DGKH, DGKQ, DGKZ, DGLUCY, DGUOK, DGUOK-AS1, DHCR24, DHCR7, DHCR7-DT, DHDDS, DHDH, DHFR, DHFR2, DHODH, DHPS, DHRS1,
DHRS11, DHRS12, DHRS13, DHRS3, DHRS4, DHRS4-AS1, DHRS4L1, DHRS4L2, DHRS7B, DHRS9, DHTKD1, DHX15, DHX16, DHX29, DHX30, DHX32, DHX33, DHX34, DHX35, DHX36, DHX37, DHX38, DHX40, DHX57, DHX58,
DHX8, DHX9, DIABLO, DIAPH1, DIAPH1-AS1, DIAPH2, DIAPH3, DICER1, DICER1-AS1, DIDO1, DIMT1, DIO1, DIP2A, DIP2B, DIP2C, DIPK1A, DIPK2A, DIS3, DIS3L, DIS3L-AS1, DIS3L2, DISC1, DISP1, DISP2, DISP3,
DIXDC1, DKC1, DLAT, DLD, DLEU2, DLG1, DLG1-AS1, DLG2, DLG4, DLG5, DLGAP1-AS3, DLGAP1-AS6, DLGAP4, DLGAP4-AS1, DLGAP5, DLL1, DLL3, DLL4, DLST, DLX1, DLX2, DLX2-DT, DLX4, DMAC2, DMAC2L,
DMAP1, DMC1, DMGDH, DMKN, DMTF1, DMTF1-AS1, DMWD, DMXL1, DMXL2, DNA2, DNAAF1, DNAAF10, DNAAF11, DNAAF19, DNAAF2, DNAAF3, DNAAF4, DNAAF4-CCPG1, DNAAF5, DNAAF8, DNAAF9, DNAH12, DNAH14, DNAH17, DNAH7,
DNAI1, DNAI4, DNAI7, DNAJA1, DNAJA2, DNAJA2-DT, DNAJA3, DNAJB1, DNAJB11, DNAJB12, DNAJB14, DNAJB2, DNAJB4, DNAJB5, DNAJB5-DT, DNAJB6, DNAJB8, DNAJB9, DNAJC1, DNAJC10, DNAJC11, DNAJC12, DNAJC13, DNAJC14, DNAJC16,
DNAJC17, DNAJC18, DNAJC19, DNAJC2, DNAJC21, DNAJC24, DNAJC25, DNAJC25-GNG10, DNAJC27, DNAJC27-AS1, DNAJC28, DNAJC3, DNAJC3-DT, DNAJC30, DNAJC4, DNAJC5, DNAJC6, DNAJC7, DNAJC8, DNAJC9-AS1, DNAL1, DNAL4, DNASE1, DNASE1L1, DNASE2,
DNLZ, DNM1, DNM1L, DNM2, DNM3, DNMBP, DNMT1, DNMT3A, DNMT3B, DNPEP, DNPEP-AS1, DNPH1, DNTTIP1, DNTTIP2, DOC2A, DOCK10, DOCK11, DOCK2, DOCK4, DOCK5, DOCK6, DOCK7, DOCK7-DT, DOCK8, DOHH,
DOK1, DOK2, DOK3, DOLK, DOLPP1, DONSON, DOP1A, DOP1B, DORIP1, DOT1L, DPAGT1, DPCD, DPEP2, DPF1, DPF2, DPH1, DPH2, DPH3, DPH5, DPH5-DT, DPH6, DPH6-DT, DPH7, DPM1, DPM2,
DPM3, DPP3, DPP4, DPP7, DPP8, DPP9, DPY19L1, DPY19L2, DPY19L2P2, DPY19L2P3, DPY19L3, DPY19L3-DT, DPY19L4, DPY30, DPYD, DPYSL2, DR1, DRAM1, DRAM2, DRAP1, DRC10, DRC2, DRC3, DRC4, DRC7,
DRC8, DRC9, DRG1, DRG2, DRGX, DROSHA, DSCC1, DSCR9, DSE, DSN1, DST, DSTN, DSTYK, DTD1, DTD2, DTL, DTNA, DTNB, DTNBP1, DTWD1, DTWD2, DTX3L, DTX4, DTYMK, DUBR,
DUOX2, DUS1L, DUS2, DUS3L, DUS4L, DUSP1, DUSP10, DUSP11, DUSP12, DUSP13B, DUSP14, DUSP15, DUSP16, DUSP18, DUSP19, DUSP2, DUSP22, DUSP23, DUSP28, DUSP3, DUSP4, DUSP5, DUSP6, DUSP7, DUT,
DUX4L37, DVL1, DVL2, DXO, DYM, DYNC1H1, DYNC1I1, DYNC1I2, DYNC1LI1, DYNC1LI2, DYNC1LI2-DT, DYNC2H1, DYNC2I1, DYNC2I2, DYNC2LI1, DYNLL1, DYNLL2, DYNLL2-DT, DYNLRB1, DYNLRB2, DYNLT1, DYNLT2, DYNLT2B, DYNLT4, DYRK1A,
DYRK1B, DYRK2, DYRK3, DYRK3-AS1, DYRK4, DZANK1, DZIP1L, DZIP3, E2F1, E2F3, E2F4, E2F5, E2F6, E2F7, E2F8, E4F1, EAF1, EAF2, EAPP, EARS2, EBAG9, EBF4, EBLN3P, EBNA1BP2, EBP,
EBPL, ECD, ECE1, ECE2, ECH1, ECHDC1, ECHS1, ECI1, ECI2, ECI2-DT, ECM1, ECPAS, ECSIT, ECT2, EDARADD, EDC3, EDC4, EDEM1, EDEM2, EDEM3, EDF1, EDN1, EDRF1, EDRF1-DT, EEA1,
EED, EEF1A1, EEF1A1P23, EEF1AKMT1, EEF1AKMT2, EEF1AKMT3, EEF1B2, EEF1D, EEF1E1, EEF1G, EEF2, EEF2K, EEF2KMT, EEFSEC, EEIG1, EEIG2, EEPD1, EFCAB11, EFCAB12, EFCAB13, EFCAB14, EFCAB5, EFCAB7, EFEMP2, EFHB,
EFHC1, EFHD2, EFL1, EFNA1, EFNA3, EFNA5, EFNB1, EFNB2, EFR3A, EFR3B, EFTUD2, EGLN2, EGLN3, EGOT, EGR1, EGR2, EGR3, EHBP1, EHBP1L1, EHD1, EHD4, EHHADH, EHMT1, EHMT2, EI24,
EID1, EID2, EID2B, EIF1, EIF1AD, EIF1AX, EIF1B, EIF2A, EIF2AK1, EIF2AK2, EIF2AK3, EIF2AK3-DT, EIF2AK4, EIF2B1, EIF2B2, EIF2B3, EIF2B4, EIF2B5, EIF2D, EIF2S1, EIF2S2, EIF2S3, EIF3A, EIF3B, EIF3D,
EIF3E, EIF3F, EIF3G, EIF3H, EIF3I, EIF3J, EIF3J-DT, EIF3K, EIF3L, EIF3M, EIF4A1, EIF4A2, EIF4A3, EIF4B, EIF4E, EIF4E2, EIF4E3, EIF4EBP2, EIF4EBP3, EIF4ENIF1, EIF4G1, EIF4G2, EIF4G3, EIF4H, EIF5,
EIF5A, EIF5A2, EIF5B, EIF6, EIPR1, ELAC1, ELAC2, ELAPOR1, ELAPOR2, ELAVL1, ELAVL2, ELF1, ELF2, ELF3, ELF4, ELFN2, ELK1, ELK3, ELK4, ELL, ELL2, ELL3, ELMO1, ELMO2, ELMOD2,
ELMOD3, ELN-AS1, ELOA, ELOA-AS1, ELOA3D, ELOB, ELOC, ELOF1, ELOVL1, ELOVL4, ELOVL5, ELOVL6, ELOVL7, ELP1, ELP2, ELP3, ELP4, ELP5, ELP6, EMB, EMC1, EMC1-AS1, EMC10, EMC2, EMC3,
EMC4, EMC6, EMC7, EMC8, EMC9, EME1, EME2, EMG1, EMG1-1, EMID1, EMILIN2, EML2, EML3, EML4, EML5, EML6, EMP1, EMP2, EMP3, EMSY, EMSY-DT, ENAH, ENC1, ENDOD1, ENDOG,
ENDOV, ENG, ENGASE, ENKD1, ENKUR, ENO1, ENO1-AS1, ENO2, ENO3, ENOPH1, ENOSF1, ENOX2, ENPP2, ENPP3, ENPP4, ENSA, ENSG00000004866, ENSG00000063587, ENSG00000064489, ENSG00000100101, ENSG00000103472, ENSG00000105793, ENSG00000105889, ENSG00000111671, ENSG00000111780,
ENSG00000111850, ENSG00000115239, ENSG00000119812, ENSG00000120709, ENSG00000124224, ENSG00000124593, ENSG00000125385, ENSG00000125695, ENSG00000126861, ENSG00000130703, ENSG00000133808, ENSG00000133961, ENSG00000139323, ENSG00000140650, ENSG00000141858, ENSG00000141979, ENSG00000142539, ENSG00000144455, ENSG00000144785, ENSG00000145391, ENSG00000145979, ENSG00000148362, ENSG00000151067, ENSG00000151327, ENSG00000151611,
ENSG00000152926, ENSG00000156273, ENSG00000158169, ENSG00000159216, ENSG00000159239, ENSG00000163156, ENSG00000163602, ENSG00000164053, ENSG00000165121, ENSG00000166272, ENSG00000166848, ENSG00000167774, ENSG00000167807, ENSG00000168852, ENSG00000169093, ENSG00000169662, ENSG00000170919, ENSG00000171570, ENSG00000172014, ENSG00000172974, ENSG00000174840, ENSG00000175170, ENSG00000175779, ENSG00000176124, ENSG00000176222,
ENSG00000176659, ENSG00000176700, ENSG00000176912, ENSG00000177337, ENSG00000177738, ENSG00000178636, ENSG00000178882, ENSG00000179038, ENSG00000180071, ENSG00000180385, ENSG00000181135, ENSG00000181222, ENSG00000182057, ENSG00000182621, ENSG00000182814, ENSG00000182912, ENSG00000183674, ENSG00000184220, ENSG00000184523, ENSG00000186047, ENSG00000186184, ENSG00000186301, ENSG00000186448, ENSG00000186854, ENSG00000188002,
ENSG00000188185, ENSG00000188223, ENSG00000188280, ENSG00000196096, ENSG00000196205, ENSG00000196295, ENSG00000196605, ENSG00000196741, ENSG00000196826, ENSG00000196951, ENSG00000197099, ENSG00000197182, ENSG00000197536, ENSG00000197912, ENSG00000197943, ENSG00000198106, ENSG00000198211, ENSG00000198923, ENSG00000198948, ENSG00000200084, ENSG00000202360, ENSG00000203321, ENSG00000203395, ENSG00000203441, ENSG00000203497,
ENSG00000203546, ENSG00000203709, ENSG00000203761, ENSG00000203804, ENSG00000204055, ENSG00000204060, ENSG00000204685, ENSG00000204860, ENSG00000205464, ENSG00000205534, ENSG00000205622, ENSG00000205794, ENSG00000206145, ENSG00000206417, ENSG00000206828, ENSG00000212127, ENSG00000212952, ENSG00000212978, ENSG00000213148, ENSG00000213160, ENSG00000213204, ENSG00000213888, ENSG00000213904, ENSG00000214106, ENSG00000214145,
ENSG00000214265, ENSG00000214301, ENSG00000214439, ENSG00000214646, ENSG00000214826, ENSG00000214900, ENSG00000214999, ENSG00000215006, ENSG00000215067, ENSG00000215154, ENSG00000215158, ENSG00000215440, ENSG00000215447, ENSG00000215464, ENSG00000215790, ENSG00000215838, ENSG00000215878, ENSG00000216331, ENSG00000216775, ENSG00000217801, ENSG00000217825, ENSG00000217862, ENSG00000218018, ENSG00000218617, ENSG00000219487,
ENSG00000220204, ENSG00000220412, ENSG00000220804, ENSG00000221031, ENSG00000221990, ENSG00000222438, ENSG00000223401, ENSG00000223473, ENSG00000223475, ENSG00000223478, ENSG00000223508, ENSG00000223509, ENSG00000223546, ENSG00000223635, ENSG00000223653, ENSG00000223669, ENSG00000223725, ENSG00000223734, ENSG00000223745, ENSG00000223797, ENSG00000223799, ENSG00000223804, ENSG00000223935, ENSG00000224032, ENSG00000224043,
ENSG00000224086, ENSG00000224157, ENSG00000224307, ENSG00000224311, ENSG00000224358, ENSG00000224361, ENSG00000224418, ENSG00000224441, ENSG00000224467, ENSG00000224505, ENSG00000224614, ENSG00000224616, ENSG00000224647, ENSG00000224786, ENSG00000224897, ENSG00000224988, ENSG00000225039, ENSG00000225046, ENSG00000225098, ENSG00000225138, ENSG00000225173, ENSG00000225205, ENSG00000225264, ENSG00000225422, ENSG00000225446,
ENSG00000225506, ENSG00000225513, ENSG00000225675, ENSG00000225710, ENSG00000225720, ENSG00000225727, ENSG00000225741, ENSG00000225742, ENSG00000225760, ENSG00000225779, ENSG00000225806, ENSG00000225813, ENSG00000225842, ENSG00000225850, ENSG00000225880, ENSG00000225914, ENSG00000225969, ENSG00000225975, ENSG00000225979, ENSG00000226041, ENSG00000226054, ENSG00000226067, ENSG00000226200, ENSG00000226212, ENSG00000226314,
ENSG00000226355, ENSG00000226386, ENSG00000226419, ENSG00000226435, ENSG00000226445, ENSG00000226644, ENSG00000226659, ENSG00000226756, ENSG00000226801, ENSG00000226803, ENSG00000226819, ENSG00000226822, ENSG00000226853, ENSG00000226856, ENSG00000226864, ENSG00000226900, ENSG00000226912, ENSG00000226942, ENSG00000226962, ENSG00000226964, ENSG00000227014, ENSG00000227036, ENSG00000227118, ENSG00000227398, ENSG00000227492,
ENSG00000227508, ENSG00000227540, ENSG00000227543, ENSG00000227671, ENSG00000227702, ENSG00000227706, ENSG00000227775, ENSG00000227946, ENSG00000228007, ENSG00000228015, ENSG00000228043, ENSG00000228044, ENSG00000228065, ENSG00000228144, ENSG00000228175, ENSG00000228201, ENSG00000228265, ENSG00000228274, ENSG00000228288, ENSG00000228293, ENSG00000228323, ENSG00000228327, ENSG00000228350, ENSG00000228393, ENSG00000228404,
ENSG00000228432, ENSG00000228438, ENSG00000228506, ENSG00000228624, ENSG00000228737, ENSG00000228782, ENSG00000228791, ENSG00000228801, ENSG00000228839, ENSG00000228917, ENSG00000228956, ENSG00000229140, ENSG00000229228, ENSG00000229273, ENSG00000229291, ENSG00000229388, ENSG00000229401, ENSG00000229407, ENSG00000229539, ENSG00000229582, ENSG00000229647, ENSG00000229672, ENSG00000229694, ENSG00000229715, ENSG00000229766,
ENSG00000229782, ENSG00000229792, ENSG00000229862, ENSG00000229910, ENSG00000229922, ENSG00000229927, ENSG00000229931, ENSG00000229947, ENSG00000229970, ENSG00000229989, ENSG00000230021, ENSG00000230061, ENSG00000230084, ENSG00000230091, ENSG00000230124, ENSG00000230155, ENSG00000230185, ENSG00000230216, ENSG00000230310, ENSG00000230313, ENSG00000230337, ENSG00000230492, ENSG00000230530, ENSG00000230555, ENSG00000230641,
ENSG00000230658, ENSG00000230690, ENSG00000230866, ENSG00000230955, ENSG00000231027, ENSG00000231154, ENSG00000231170, ENSG00000231188, ENSG00000231294, ENSG00000231304, ENSG00000231424, ENSG00000231441, ENSG00000231566, ENSG00000231584, ENSG00000231711, ENSG00000231770, ENSG00000231793, ENSG00000231840, ENSG00000231856, ENSG00000231881, ENSG00000231916, ENSG00000232065, ENSG00000232098, ENSG00000232104, ENSG00000232298,
ENSG00000232354, ENSG00000232412, ENSG00000232445, ENSG00000232504, ENSG00000232603, ENSG00000232756, ENSG00000232807, ENSG00000232912, ENSG00000232983, ENSG00000233038, ENSG00000233058, ENSG00000233108, ENSG00000233203, ENSG00000233246, ENSG00000233396, ENSG00000233410, ENSG00000233483, ENSG00000233509, ENSG00000233529, ENSG00000233547, ENSG00000233613, ENSG00000233672, ENSG00000233695, ENSG00000233720, ENSG00000233797,
ENSG00000233806, ENSG00000233825, ENSG00000233871, ENSG00000233937, ENSG00000233975, ENSG00000234062, ENSG00000234076, ENSG00000234142, ENSG00000234282, ENSG00000234336, ENSG00000234350, ENSG00000234476, ENSG00000234494, ENSG00000234509, ENSG00000234535, ENSG00000234571, ENSG00000234678, ENSG00000234690, ENSG00000234699, ENSG00000234816, ENSG00000235042, ENSG00000235058, ENSG00000235072, ENSG00000235084, ENSG00000235151,
ENSG00000235159, ENSG00000235181, ENSG00000235189, ENSG00000235214, ENSG00000235303, ENSG00000235319, ENSG00000235354, ENSG00000235408, ENSG00000235421, ENSG00000235513, ENSG00000235910, ENSG00000235924, ENSG00000235930, ENSG00000235944, ENSG00000235988, ENSG00000236008, ENSG00000236021, ENSG00000236153, ENSG00000236200, ENSG00000236269, ENSG00000236318, ENSG00000236352, ENSG00000236514, ENSG00000236519, ENSG00000236527,
ENSG00000236617, ENSG00000236643, ENSG00000236677, ENSG00000237004, ENSG00000237021, ENSG00000237054, ENSG00000237138, ENSG00000237298, ENSG00000237301, ENSG00000237436, ENSG00000237438, ENSG00000237451, ENSG00000237601, ENSG00000237637, ENSG00000237753, ENSG00000237786, ENSG00000237854, ENSG00000237945, ENSG00000237980, ENSG00000238045, ENSG00000238058, ENSG00000238123, ENSG00000238164, ENSG00000239405, ENSG00000239523,
ENSG00000239569, ENSG00000239911, ENSG00000239944, ENSG00000239969, ENSG00000239985, ENSG00000240006, ENSG00000240050, ENSG00000240063, ENSG00000240216, ENSG00000240429, ENSG00000240790, ENSG00000240875, ENSG00000241103, ENSG00000241456, ENSG00000241721, ENSG00000241754, ENSG00000241990, ENSG00000242073, ENSG00000242244, ENSG00000242337, ENSG00000242675, ENSG00000242759, ENSG00000243024, ENSG00000243501, ENSG00000243766,
ENSG00000244036, ENSG00000244239, ENSG00000244265, ENSG00000244300, ENSG00000244301, ENSG00000244513, ENSG00000244573, ENSG00000244627, ENSG00000244879, ENSG00000245059, ENSG00000245261, ENSG00000245281, ENSG00000245322, ENSG00000245385, ENSG00000245552, ENSG00000245694, ENSG00000245750, ENSG00000245768, ENSG00000245904, ENSG00000245910, ENSG00000245958, ENSG00000246250, ENSG00000246263, ENSG00000246323, ENSG00000246334,
ENSG00000246596, ENSG00000246877, ENSG00000246889, ENSG00000246982, ENSG00000247199, ENSG00000247317, ENSG00000247324, ENSG00000247735, ENSG00000247844, ENSG00000248092, ENSG00000248101, ENSG00000248121, ENSG00000248126, ENSG00000248161, ENSG00000248275, ENSG00000248278, ENSG00000248422, ENSG00000248503, ENSG00000248515, ENSG00000248651, ENSG00000248693, ENSG00000248861, ENSG00000248884, ENSG00000248925, ENSG00000248993,
ENSG00000248996, ENSG00000249085, ENSG00000249141, ENSG00000249209, ENSG00000249216, ENSG00000249237, ENSG00000249240, ENSG00000249359, ENSG00000249494, ENSG00000249540, ENSG00000249572, ENSG00000249599, ENSG00000249650, ENSG00000249673, ENSG00000249740, ENSG00000249846, ENSG00000249881, ENSG00000250061, ENSG00000250129, ENSG00000250222, ENSG00000250247, ENSG00000250282, ENSG00000250299, ENSG00000250362, ENSG00000250519,
ENSG00000250600, ENSG00000250622, ENSG00000250629, ENSG00000250644, ENSG00000250727, ENSG00000250770, ENSG00000250938, ENSG00000251015, ENSG00000251079, ENSG00000251131, ENSG00000251151, ENSG00000251279, ENSG00000251298, ENSG00000251396, ENSG00000251445, ENSG00000251535, ENSG00000251537, ENSG00000252011, ENSG00000252211, ENSG00000252410, ENSG00000253111, ENSG00000253133, ENSG00000253320, ENSG00000253390, ENSG00000253395,
ENSG00000253445, ENSG00000253549, ENSG00000253582, ENSG00000253603, ENSG00000253618, ENSG00000253653, ENSG00000253669, ENSG00000253691, ENSG00000253695, ENSG00000253702, ENSG00000253720, ENSG00000253882, ENSG00000253917, ENSG00000253981, ENSG00000254027, ENSG00000254091, ENSG00000254240, ENSG00000254333, ENSG00000254454, ENSG00000254483, ENSG00000254536, ENSG00000254554, ENSG00000254635, ENSG00000254678, ENSG00000254692,
ENSG00000254699, ENSG00000254732, ENSG00000254762, ENSG00000254779, ENSG00000254780, ENSG00000254791, ENSG00000254854, ENSG00000254860, ENSG00000254929, ENSG00000254979, ENSG00000255073, ENSG00000255104, ENSG00000255121, ENSG00000255139, ENSG00000255144, ENSG00000255145, ENSG00000255198, ENSG00000255234, ENSG00000255236, ENSG00000255254, ENSG00000255292, ENSG00000255339, ENSG00000255432, ENSG00000255439, ENSG00000255463,
ENSG00000255469, ENSG00000255507, ENSG00000255508, ENSG00000255513, ENSG00000255517, ENSG00000255568, ENSG00000255606, ENSG00000255663, ENSG00000255790, ENSG00000255835, ENSG00000255872, ENSG00000255921, ENSG00000255966, ENSG00000255992, ENSG00000256007, ENSG00000256028, ENSG00000256030, ENSG00000256044, ENSG00000256073, ENSG00000256100, ENSG00000256206, ENSG00000256237, ENSG00000256342, ENSG00000256377, ENSG00000256407,
ENSG00000256500, ENSG00000256514, ENSG00000256566, ENSG00000256591, ENSG00000256594, ENSG00000256632, ENSG00000256646, ENSG00000256742, ENSG00000256825, ENSG00000256827, ENSG00000256861, ENSG00000256950, ENSG00000256966, ENSG00000256982, ENSG00000257052, ENSG00000257065, ENSG00000257135, ENSG00000257155, ENSG00000257221, ENSG00000257252, ENSG00000257303, ENSG00000257327, ENSG00000257341, ENSG00000257379, ENSG00000257433,
ENSG00000257476, ENSG00000257477, ENSG00000257488, ENSG00000257489, ENSG00000257622, ENSG00000257681, ENSG00000257800, ENSG00000257808, ENSG00000257830, ENSG00000257839, ENSG00000257883, ENSG00000257921, ENSG00000257953, ENSG00000258017, ENSG00000258072, ENSG00000258082, ENSG00000258101, ENSG00000258114, ENSG00000258168, ENSG00000258186, ENSG00000258285, ENSG00000258311, ENSG00000258325, ENSG00000258384, ENSG00000258404,
ENSG00000258411, ENSG00000258427, ENSG00000258446, ENSG00000258457, ENSG00000258465, ENSG00000258529, ENSG00000258539, ENSG00000258568, ENSG00000258592, ENSG00000258623, ENSG00000258633, ENSG00000258653, ENSG00000258655, ENSG00000258658, ENSG00000258665, ENSG00000258674, ENSG00000258677, ENSG00000258691, ENSG00000258704, ENSG00000258728, ENSG00000258754, ENSG00000258777, ENSG00000258790, ENSG00000258881, ENSG00000258924,
ENSG00000258957, ENSG00000258982, ENSG00000258999, ENSG00000259003, ENSG00000259053, ENSG00000259054, ENSG00000259060, ENSG00000259066, ENSG00000259080, ENSG00000259088, ENSG00000259132, ENSG00000259164, ENSG00000259171, ENSG00000259251, ENSG00000259316, ENSG00000259319, ENSG00000259347, ENSG00000259349, ENSG00000259354, ENSG00000259363, ENSG00000259424, ENSG00000259467, ENSG00000259522, ENSG00000259577, ENSG00000259595,
ENSG00000259641, ENSG00000259669, ENSG00000259685, ENSG00000259687, ENSG00000259700, ENSG00000259702, ENSG00000259709, ENSG00000259712, ENSG00000259717, ENSG00000259753, ENSG00000259784, ENSG00000259788, ENSG00000259826, ENSG00000259827, ENSG00000259843, ENSG00000259943, ENSG00000259984, ENSG00000260000, ENSG00000260005, ENSG00000260007, ENSG00000260018, ENSG00000260031, ENSG00000260081, ENSG00000260093, ENSG00000260101,
ENSG00000260103, ENSG00000260148, ENSG00000260156, ENSG00000260170, ENSG00000260213, ENSG00000260219, ENSG00000260233, ENSG00000260249, ENSG00000260274, ENSG00000260281, ENSG00000260282, ENSG00000260285, ENSG00000260342, ENSG00000260352, ENSG00000260404, ENSG00000260430, ENSG00000260443, ENSG00000260475, ENSG00000260493, ENSG00000260498, ENSG00000260519, ENSG00000260526, ENSG00000260537, ENSG00000260565, ENSG00000260572,
ENSG00000260608, ENSG00000260641, ENSG00000260657, ENSG00000260669, ENSG00000260702, ENSG00000260714, ENSG00000260729, ENSG00000260735, ENSG00000260742, ENSG00000260774, ENSG00000260778, ENSG00000260782, ENSG00000260806, ENSG00000260861, ENSG00000260874, ENSG00000260927, ENSG00000260992, ENSG00000261002, ENSG00000261029, ENSG00000261067, ENSG00000261071, ENSG00000261202, ENSG00000261215, ENSG00000261220, ENSG00000261242,
ENSG00000261349, ENSG00000261416, ENSG00000261420, ENSG00000261423, ENSG00000261427, ENSG00000261431, ENSG00000261459, ENSG00000261471, ENSG00000261485, ENSG00000261514, ENSG00000261553, ENSG00000261575, ENSG00000261595, ENSG00000261606, ENSG00000261717, ENSG00000261761, ENSG00000261832, ENSG00000261884, ENSG00000261886, ENSG00000262000, ENSG00000262001, ENSG00000262099, ENSG00000262304, ENSG00000262420, ENSG00000262481,
ENSG00000262561, ENSG00000262583, ENSG00000262633, ENSG00000262660, ENSG00000262703, ENSG00000262728, ENSG00000262879, ENSG00000262962, ENSG00000263020, ENSG00000263063, ENSG00000263212, ENSG00000263293, ENSG00000263307, ENSG00000263312, ENSG00000263370, ENSG00000263620, ENSG00000263627, ENSG00000263709, ENSG00000263798, ENSG00000263809, ENSG00000263884, ENSG00000263917, ENSG00000263934, ENSG00000264057, ENSG00000264070,
ENSG00000264148, ENSG00000264187, ENSG00000264300, ENSG00000264538, ENSG00000264545, ENSG00000264772, ENSG00000264920, ENSG00000265008, ENSG00000265257, ENSG00000265342, ENSG00000265453, ENSG00000265798, ENSG00000265818, ENSG00000266036, ENSG00000266202, ENSG00000266256, ENSG00000266473, ENSG00000266575, ENSG00000266824, ENSG00000266865, ENSG00000266904, ENSG00000266929, ENSG00000266955, ENSG00000266969, ENSG00000266981,
ENSG00000267001, ENSG00000267002, ENSG00000267059, ENSG00000267082, ENSG00000267099, ENSG00000267110, ENSG00000267120, ENSG00000267121, ENSG00000267140, ENSG00000267173, ENSG00000267174, ENSG00000267179, ENSG00000267191, ENSG00000267228, ENSG00000267261, ENSG00000267265, ENSG00000267268, ENSG00000267278, ENSG00000267282, ENSG00000267287, ENSG00000267299, ENSG00000267314, ENSG00000267321, ENSG00000267340, ENSG00000267375,
ENSG00000267395, ENSG00000267422, ENSG00000267475, ENSG00000267477, ENSG00000267519, ENSG00000267530, ENSG00000267582, ENSG00000267598, ENSG00000267662, ENSG00000267676, ENSG00000267699, ENSG00000267717, ENSG00000267737, ENSG00000267740, ENSG00000267751, ENSG00000267764, ENSG00000267778, ENSG00000267852, ENSG00000267858, ENSG00000267905, ENSG00000267990, ENSG00000268061, ENSG00000268107, ENSG00000268133, ENSG00000268157,
ENSG00000268173, ENSG00000268186, ENSG00000268230, ENSG00000268364, ENSG00000268400, ENSG00000268510, ENSG00000268643, ENSG00000268744, ENSG00000268750, ENSG00000268758, ENSG00000268790, ENSG00000268849, ENSG00000268858, ENSG00000268869, ENSG00000268870, ENSG00000268889, ENSG00000268957, ENSG00000269019, ENSG00000269026, ENSG00000269038, ENSG00000269054, ENSG00000269139, ENSG00000269145, ENSG00000269181, ENSG00000269243,
ENSG00000269303, ENSG00000269307, ENSG00000269403, ENSG00000269476, ENSG00000269514, ENSG00000269533, ENSG00000269590, ENSG00000269749, ENSG00000269761, ENSG00000269859, ENSG00000269921, ENSG00000269961, ENSG00000269968, ENSG00000270024, ENSG00000270069, ENSG00000270136, ENSG00000270149, ENSG00000270177, ENSG00000270316, ENSG00000270330, ENSG00000270332, ENSG00000270344, ENSG00000270354, ENSG00000270400, ENSG00000270419,
ENSG00000270504, ENSG00000270591, ENSG00000270604, ENSG00000270673, ENSG00000270702, ENSG00000270761, ENSG00000270775, ENSG00000270876, ENSG00000271040, ENSG00000271086, ENSG00000271099, ENSG00000271298, ENSG00000271335, ENSG00000271361, ENSG00000271380, ENSG00000271509, ENSG00000271538, ENSG00000271576, ENSG00000271741, ENSG00000271784, ENSG00000271853, ENSG00000271855, ENSG00000271857, ENSG00000271888, ENSG00000271918,
ENSG00000271938, ENSG00000271949, ENSG00000271991, ENSG00000272057, ENSG00000272081, ENSG00000272086, ENSG00000272104, ENSG00000272145, ENSG00000272146, ENSG00000272162, ENSG00000272172, ENSG00000272192, ENSG00000272195, ENSG00000272205, ENSG00000272250, ENSG00000272269, ENSG00000272273, ENSG00000272277, ENSG00000272374, ENSG00000272384, ENSG00000272400, ENSG00000272410, ENSG00000272438, ENSG00000272459, ENSG00000272476,
ENSG00000272502, ENSG00000272523, ENSG00000272524, ENSG00000272525, ENSG00000272556, ENSG00000272562, ENSG00000272617, ENSG00000272645, ENSG00000272647, ENSG00000272657, ENSG00000272662, ENSG00000272663, ENSG00000272677, ENSG00000272679, ENSG00000272692, ENSG00000272693, ENSG00000272721, ENSG00000272734, ENSG00000272741, ENSG00000272752, ENSG00000272762, ENSG00000272772, ENSG00000272801, ENSG00000272822, ENSG00000272853,
ENSG00000272869, ENSG00000272888, ENSG00000272894, ENSG00000272896, ENSG00000272916, ENSG00000272921, ENSG00000272931, ENSG00000272933, ENSG00000272969, ENSG00000272980, ENSG00000272994, ENSG00000273004, ENSG00000273046, ENSG00000273049, ENSG00000273062, ENSG00000273106, ENSG00000273129, ENSG00000273154, ENSG00000273155, ENSG00000273184, ENSG00000273189, ENSG00000273217, ENSG00000273249, ENSG00000273269, ENSG00000273270,
ENSG00000273272, ENSG00000273297, ENSG00000273299, ENSG00000273331, ENSG00000273340, ENSG00000273345, ENSG00000273432, ENSG00000273433, ENSG00000273537, ENSG00000273571, ENSG00000273596, ENSG00000273654, ENSG00000273674, ENSG00000273677, ENSG00000273724, ENSG00000273734, ENSG00000273784, ENSG00000273812, ENSG00000273961, ENSG00000274086, ENSG00000274259, ENSG00000274265, ENSG00000274322, ENSG00000274430, ENSG00000274760,
ENSG00000274874, ENSG00000274922, ENSG00000275054, ENSG00000275071, ENSG00000275198, ENSG00000275294, ENSG00000275372, ENSG00000275386, ENSG00000275437, ENSG00000275468, ENSG00000275559, ENSG00000275613, ENSG00000275630, ENSG00000275646, ENSG00000275674, ENSG00000275693, ENSG00000275908, ENSG00000276087, ENSG00000276089, ENSG00000276116, ENSG00000276302, ENSG00000276496, ENSG00000276528, ENSG00000276609, ENSG00000276784,
ENSG00000276805, ENSG00000276991, ENSG00000277072, ENSG00000277108, ENSG00000277427, ENSG00000277444, ENSG00000277460, ENSG00000277465, ENSG00000277469, ENSG00000277502, ENSG00000277511, ENSG00000277583, ENSG00000277602, ENSG00000277782, ENSG00000277828, ENSG00000277830, ENSG00000277922, ENSG00000278013, ENSG00000278050, ENSG00000278077, ENSG00000278144, ENSG00000278180, ENSG00000278324, ENSG00000278334, ENSG00000278400,
ENSG00000278413, ENSG00000278708, ENSG00000278773, ENSG00000278822, ENSG00000278948, ENSG00000278952, ENSG00000278953, ENSG00000278982, ENSG00000278993, ENSG00000279029, ENSG00000279040, ENSG00000279048, ENSG00000279063, ENSG00000279086, ENSG00000279114, ENSG00000279119, ENSG00000279140, ENSG00000279152, ENSG00000279161, ENSG00000279174, ENSG00000279204, ENSG00000279227, ENSG00000279257, ENSG00000279259, ENSG00000279283
